# LHX2 (LIM homeobox 2)

Organism: Homo sapiens
Source: ChEA3 tissue library, circulatory
Content: genes co-expressed with the factor in samples of this tissue

Co-expressed genes (300):
PAQR9, BAIAP2L2, ANXA10, EMP3, RPSAP70, SLC20A1, TIMP1, KRT79, SEMA7A, AC005307.3, SOAT2, RTL9, SERTM2, RAB3A, IGFBP6, OR2W3, FERMT1, GLYATL1, FAM163B, AC010091.1, RPSAP41, CYGB, CDC42EP4, CLEC11A, NMNAT2,
FCRLB, GRIN2D, SLC1A1, APOA5, DYNLL2, RARG, ASB1, GATA4, NT5C1B, TPBG, AC037482.2, CEACAMP11, PSG3, MUC13, CTB-60B18.22, PCDHGC3, FGF5, RIN1, NGEF, SUSD4, PSG4, SH3KBP1, PPDPF, KRTAP4-1, SPRED2,
RP11-372E1.7, CORO2B, KRTAP1-5, CYP2S1, CH17-472G23.1, GSC, COL22A1, GLYATL2, DRAP1, CBR1, TRIM10, OR2T8, SYDE1, GALNT12, ANXA5, C11orf24, KRABD1, FCRLA, TSKS, BACE1, KCNQ5, ERGIC1, GPR150, DMRT2, AL590763.16,
TMEM158, MYADM, SLC7A1, ATXN10, ARHGAP1, ALOXE3, ANXA11, C12orf75, KDELR3, KCNIP3, RPS23P3, MEAK7, WT1, CMKLR2, RAB3B, ADGRF4, FNDC10, VASN, LOXL3, ACTL8, TXNDC2, FOXD1, PTGES, CGB8, MAGEE1,
KRT33B, RGS4, COPZ2, TUSC3, RP11-340E6.1, STK39, M1AP, LOX, SSX2IP, SEPTIN9, PSG8, HGD, CLMP, LLNLR-271C9.1, TRNP1, MACROH2A2, SIGMAR1, KCNK2, MAMSTR, BDKRB1, CCDC89, C22orf46P, PSG7, ZNF280A, STC2,
MXRA8, TNFRSF8, ECM1, UBE2Z, RP11-467D10.2, CERCAM, TSPAN4, OXGR1, NAB2, MGAM, GFPT2, NGF, GLI2, PPARD, GLYATL1P2, SLC4A4, GLUD1P6, CYMP, PLIN3, NBL1, EIF4EP4, LOXL1, HOXC4, COPS7A, TMEM171,
KRT34, PIK3R2, PGRMC1, RRAS2, PMM1, MBOAT2, SUPT20HL1, SCFD2, CTD-2616J11.11, VSTM2L, S100A11, EFEMP2, OPCML, FAM180A, SACK1G, DIRAS3, FAM167A, ELOF1, STEAP3, DRP2, SOWAHC, SCARF2, ARSK, TFPI2, ZHX3,
CAP1, TRGV7, TGFBR3L, FOXL2, SLC35C1, OR1H1P, PRRT4, FAM149A, MBTPS2, TDH, HOXC5, CAPN5, RAB3IL1, KRTAP2-3, DBH, RFX8, RP11-163O19.8, CIMAP1C, YWHAH, GMPPA, LRP3, MESP2, TGFBI, CHPF, COL6A2,
FAM3C, CHRNA9, MEIS3, CHGA, LIF, PPM1AP1, CARS2, ODC1, BCL2L2, COL6A1, KLHL21, PYGB, B4GALT4, RP11-359E7.3, GPC1, MXRA7, RTL8C, SPRYD3, RP11-118B18.3, GPAA1, GNG10, SLC1A5, CYB5R2, ITGB5, LARP6,
AK5, RAD23B, RP11-343C2.7, CD44, MEDAG, TNFRSF12A, RP11-153F5.3, CD200, AC107399.1, TNFRSF1A, ANXA8L1, MEIS3P1, SRPRA, PAPSS2, GYS1, HS3ST3A1, RRAGA, SPRY4, GUCY2F, MOK, TSGA10IP, EGFR, A4GALT, CAVIN3, FUCA2,
CLEC2L, RP11-447E20.1, CGB5, UAP1, RP11-8H2.1, STAC, CCND1, TRPV2, FJX1, SRM, UBE2F, FMN2, SFRP1, PSG6, HGF, TWIST2, NXPH4, EIF3EP1, ANXA7, TMEM200A, GARS1, SH2D4A, SMAP2, DOK1, EHBP1L1,
PARP3, TAGLN3, MARVELD1, SMIM21, RPSAP52, ITM2C, RP11-673E1.3, ADAMTS2, ATIC, POFUT1, COL5A3, GLUD1P2, TMEM200B, SERTAD2, THY1, NLRP10, C11orf87, CDCP1, MAGEF1, IL17RA, HDDC2, SERP2, NUS1, ANTXR2, TFG
